Compounds and their targets, DGIdb
Organism: Homo sapiens
Each line gives the genes, then the name.

CYP3A4 (DTC) -> CHOLINE CHLORIDE
CYP3A4 (DTC) -> 3',5-DIHYDROXYFLAVONE
CYP3A4 (DTC) -> GANGLEOIDIN ACETATE
CYP3A4 (DTC) -> FENTHION
CYP3A4 (DTC) -> RESORCINOL MONOACETATE
CYP3A4 (DTC) -> SJ000168197
CYP3A4 (DTC) -> ALAPROCLATE
CYP3A4 (DTC) -> PIVAMPICILLIN
CYP3A4 (DTC) -> ROBUSTONE
CYP3A4 (DTC) -> ELEMICIN
CYP3A4 (DTC) -> 2-METHYL GRAMINE
CYP3A4 (DTC) -> 2-METHOXY-5 (6)EPOXY-TETRAHYDROCARYOPHYLLENE
CYP3A4 (DTC) -> 4,4'-METHYLENEDIANILINE
CYP3A4 (DTC) -> 2- (2,6-DIMETHOXYPHENOXYETHYL)AMINOMETHYL-1,4-BENZODIOXANE HYDROCHLORIDE (WB 4101)
CYP3A4 (DTC) -> XANTHOXYLIN
CYP3A4 (DTC) -> DROFENINE HYDROCHLORIDE
CYP3A4 (DTC) -> 12-HYDROXY-4,4-BISNOR-4,8,11,13-PODOCARPATETRAEN-3-ONE
CYP3A4 (DTC) -> CHELIDONINE (+)
CYP3A4 (DTC) -> ATRANORIN
CYP3A4 (DTC) -> DIRLOTAPIDE
CYP3A4 (DTC) -> SAPPANONE A 7-METHYL ETHER
CYP3A4 (DTC) -> 2,4,6-TRIHYDROXYACETOPHENONE
CYP3A4 (DTC) -> ARTHONIOIC ACID
CYP3A4 (DTC) -> ETHAVERINE HYDROCHLORIDE
CYP3A4 (DTC) -> RP-67580
CYP3A4 (DTC) -> BETA-HYDRASTINE
CYP3A4 (DTC) -> GNF-PF-5411
CYP3A4 (DTC) -> DIHYDROXYBERGAMOTTIN
CYP3A4 (DTC) -> DERRUSTONE
CYP3A4 (DTC) -> PILOCARPINE NITRATE
CYP3A4 (DTC) -> NSC-102049
CYP3A4 (DTC) -> ALLANTODAPSONE
CYP3A4 (DTC) -> NONOXYNOL-9
CYP3A4 (DTC) -> PHENYL AMINOSALICYLATE
CYP3A4 (DTC) -> PENTAMETHYLQUERCETIN
CYP3A4 (DTC) -> NAFTIDROFURYL
CYP3A4 (DTC) -> TOLUENE DIISOCYANATE
CYP3A4 (DTC) -> ORSELLINIC ACID
CYP3A4 (DTC) -> EUPARIN
CYP3A4 (DTC) -> RHETSININE
